ARID2 (AT-rich interaction domain 2) (part 4 of 7)
Homo sapiens, GTRD 20.06

Method: at least one ChIP-seq meta-cluster of the factor in the promoter, -1000 to +100 bp from the transcription start site

Bound genes, continued:
ENSG00000280400, ENSG00000280407, ENSG00000280414, ENSG00000280416, ENSG00000280417, ENSG00000280423, ENSG00000280426, ENSG00000280429, ENSG00000280432, ENSG00000280440, ENSG00000280530, ENSG00000280554, ENSG00000280571, ENSG00000280607, ENSG00000280649, ENSG00000280671, ENSG00000280717, ENSG00000280734, ENSG00000280828, ENSG00000280893, ENSG00000280904, ENSG00000280916, ENSG00000280987, ENSG00000281010, ENSG00000281162,
ENSG00000281192, ENSG00000281311, ENSG00000281348, ENSG00000281501, ENSG00000281676, ENSG00000281741, ENSG00000281808, ENSG00000281855, ENSG00000281937, ENSG00000282206, ENSG00000282278, ENSG00000282381, ENSG00000282527, ENSG00000282682, ENSG00000282827, ENSG00000282836, ENSG00000282840, ENSG00000282870, ENSG00000282988, ENSG00000282995, ENSG00000282996, ENSG00000283023, ENSG00000283064, ENSG00000283065, ENSG00000283084,
ENSG00000283108, ENSG00000283123, ENSG00000283143, ENSG00000283151, ENSG00000283156, ENSG00000283179, ENSG00000283189, ENSG00000283196, ENSG00000283201, ENSG00000283208, ENSG00000283224, ENSG00000283233, ENSG00000283234, ENSG00000283245, ENSG00000283251, ENSG00000283263, ENSG00000283299, ENSG00000283321, ENSG00000283332, ENSG00000283352, ENSG00000283411, ENSG00000283430, ENSG00000283515, ENSG00000283528, ENSG00000283549,
ENSG00000283563, ENSG00000283580, ENSG00000283590, ENSG00000283619, ENSG00000283635, ENSG00000283663, ENTPD1-AS1, ENTPD3-AS1, ENTPD4, ENTPD5, ENTPD6, ENTPD7, ENTPD8, ENTR1, ENTREP2, ENTREP3, ENY2, EOGT, EOLA1, EOLA1-DT, EOLA2, EOLA2-DT, EOMES, EP300, EP300-AS1,
EP400, EP400P1, EPAS1, EPB41, EPB41L1, EPB41L2, EPB41L3, EPB41L4A, EPB41L4A-DT, EPB41L4B, EPB41L5, EPC1, EPC1-AS1, EPC2, EPCAM, EPCIP-AS1, EPDR1, EPG5, EPHA1, EPHA10, EPHA2, EPHA4, EPHA5, EPHA5-AS1, EPHA6,
EPHA7, EPHA8, EPHB1, EPHB2, EPHB3, EPHB4, EPHB6, EPHX1, EPHX2, EPHX4, EPM2A, EPM2A-DT, EPM2AIP1, EPN1, EPN2, EPOR, EPRS1, EPS15, EPS15-AS1, EPS15L1, EPS8, EPS8L1, EPS8L2, ERAL1, ERAP1,
ERAP2, ERBB2, ERBB3, ERBIN, ERC1, ERC2, ERCC1, ERCC2, ERCC3, ERCC4, ERCC5, ERCC6, ERCC6L, ERCC6L2, ERCC6L2-AS1, ERCC8, ERF, ERFE, ERFL, ERG28, ERGIC1, ERGIC2, ERGIC3, ERH, ERI1,
ERI2, ERI3, ERICH1, ERICH3, ERICH5, ERICH6, ERICH6-AS1, ERLEC1, ERLIN1, ERLIN2, ERMAP, ERMARD, ERMN, ERMP1, ERN1, ERO1A, ERO1B, ERP27, ERP29, ERP44, ERRFI1, ERV3-1, ERVK3-1, ERVMER34-1, ESAM,
ESAM-AS1, ESCO1, ESCO2, ESD, ESF1, ESPL1, ESPN, ESR1, ESR2, ESRP1, ESRP2, ESRRA, ESRRB, ESS2, ESYT1, ESYT2, ETAA1, ETF1, ETFA, ETFB, ETFBKMT, ETFDH, ETFRF1, ETHE1, ETNK1,
ETNK1-DT, ETNK2, ETNPPL, ETS1, ETS2, ETV1, ETV2, ETV3, ETV4, ETV5, ETV6, EVA1A-AS, EVA1B, EVA1C, EVC, EVI5, EVI5L, EVL, EWSAT1, EWSR1, EXD1, EXD2, EXD3, EXO1, EXO5,
EXOC1, EXOC2, EXOC3, EXOC3L1, EXOC4, EXOC5, EXOC6, EXOC6B, EXOC7, EXOC8, EXOG, EXOSC1, EXOSC10, EXOSC2, EXOSC3, EXOSC4, EXOSC5, EXOSC6, EXOSC7, EXOSC8, EXOSC9, EXPH5, EXT1, EXT2, EXTL2,
EXTL3, EXTL3-AS1, EYA1, EYA2, EYA3, EYA4, EYS, EZH1, EZH2, EZR, EZR-AS1, F11R, F12, F2R, F2RL1, F3, F5, F7, F8, FA2H, FAABTP, FAAP100, FAAP20, FAAP24, FABP5,
FABP5P3, FADD, FADS1, FADS2, FADS3, FAF1, FAF2, FAH, FAHD1, FAHD2A, FAHD2B, FAIM, FALEC, FAM107B, FAM110A, FAM110C, FAM111A, FAM111A-DT, FAM111B, FAM114A1, FAM114A2, FAM117A, FAM117B, FAM120A, FAM120AOS,
FAM120B, FAM120C, FAM124A, FAM131A, FAM131B, FAM131B-AS2, FAM131C, FAM133A, FAM133B, FAM135A, FAM135A-AS1, FAM135B, FAM13A, FAM13B, FAM13C, FAM149A, FAM149B1, FAM151B, FAM151B-DT, FAM156A, FAM157D, FAM161A, FAM161B, FAM162A, FAM163A,
FAM167A, FAM168A, FAM168B, FAM169A, FAM169BP, FAM171A1, FAM171A2, FAM171B, FAM174A, FAM174A-DT, FAM174B, FAM174C, FAM178B, FAM184A, FAM185A, FAM186A, FAM186B, FAM187A, FAM193A, FAM193B, FAM199X, FAM204A, FAM20A, FAM20B, FAM20C,
FAM216A, FAM217B, FAM218A, FAM219A, FAM219B, FAM21EP, FAM220A, FAM221A, FAM221B, FAM222A, FAM222A-AS1, FAM222B, FAM227A, FAM227B, FAM228B, FAM229A, FAM229B, FAM234A, FAM234B, FAM237A, FAM237B, FAM239A, FAM241A, FAM241B, FAM24B,
FAM27B, FAM27C, FAM32A, FAM3A, FAM3B, FAM3C, FAM43A, FAM43B, FAM47E, FAM47E-STBD1, FAM50A, FAM50B, FAM53A, FAM53B, FAM66B, FAM66C, FAM76A, FAM76B, FAM78A, FAM78B, FAM81A, FAM86B1, FAM86B2, FAM86B2-DT, FAM86B3P,
FAM86C1P, FAM86C2P, FAM86DP, FAM86EP, FAM86FP, FAM86GP, FAM86HP, FAM86JP, FAM86KP, FAM88B, FAM89A, FAM89B, FAM8A1, FAM91A1, FAN1, FANCA, FANCB, FANCD2, FANCE, FANCG, FANCI, FANCL, FANCM, FANK1, FAR1,
FAR2, FARP1, FARP1-AS1, FARP2, FARS2, FARS2-AS1, FARSA, FARSB, FAS, FASN, FASTK, FASTKD1, FASTKD2, FASTKD3, FASTKD4, FASTKD5, FAT1, FAT4, FAU, FAUP4, FAXC, FAXDC2, FBF1, FBH1, FBL,
FBLIM1, FBLL1, FBLN1, FBLN5, FBN1, FBN1-DT, FBN2, FBN3, FBRS, FBRSL1, FBXL12, FBXL13, FBXL14, FBXL15, FBXL16, FBXL17, FBXL18, FBXL19, FBXL19-AS1, FBXL2, FBXL20, FBXL22, FBXL3, FBXL4, FBXL5,
FBXL6, FBXL7, FBXL8, FBXL9P, FBXO10, FBXO11, FBXO15, FBXO16, FBXO17, FBXO2, FBXO21, FBXO22, FBXO24, FBXO25, FBXO27, FBXO28, FBXO3, FBXO30, FBXO31, FBXO32, FBXO33, FBXO34, FBXO34-AS1, FBXO36, FBXO38,
FBXO4, FBXO41, FBXO42, FBXO43, FBXO44, FBXO45, FBXO46, FBXO48, FBXO5, FBXO6, FBXO7, FBXO8, FBXO9, FBXW11, FBXW2, FBXW5, FBXW7, FBXW8, FBXW9, FCER1G, FCF1, FCF1P5, FCGRT, FCHO1, FCHO2,
FCHSD1, FCHSD2, FCSK, FDFT1, FDPS, FDX2, FDXACB1, FDXR, FECH, FEM1A, FEM1B, FEM1C, FEN1, FENDRR, FER, FER1L4, FERMT2, FERMT3, FERRY3, FES, FEZ2, FGD1, FGD2, FGD4, FGD5,
FGD5-AS1, FGD6, FGF1, FGF10, FGF11, FGF12, FGF12-AS2, FGF13, FGF13-AS1, FGF18, FGF19, FGF2, FGF20, FGF22, FGF5, FGF7, FGF8, FGF9, FGFBP3, FGFR1, FGFR1OP2, FGFR2, FGFR3, FGFR4, FGFRL1,
FGGY, FH, FHAD1, FHDC1, FHIP1A, FHIP1A-DT, FHIP1B, FHIP2A, FHIP2B, FHIT, FHL1, FHL1P1, FHL2, FHL3, FHOD1, FHOD3, FIBCD1, FIBP, FICD, FIG4, FIGN, FIGNL1, FILIP1, FILIP1L, FIP1L1,
FIRRE, FIRRM, FIS1, FITM2, FIZ1, FJX1, FKBP10, FKBP14, FKBP15, FKBP1A, FKBP1B, FKBP2, FKBP3, FKBP4, FKBP5, FKBP7, FKBP8, FKBP9, FKBPL, FKRP, FKTN, FKTN-AS1, FLAD1, FLCN, FLG-AS1,
FLII, FLJ13224, FLJ30679, FLJ33534, FLJ38576, FLNA, FLNB, FLNB-AS1, FLNC, FLNC-AS1, FLOT1, FLOT2, FLRT3, FLT1, FLT3, FLT3LG, FLT4, FLVCR1, FLVCR1-DT, FLVCR2, FLYWCH1, FLYWCH2, FMC1, FMC1-LUC7L2, FMN1,
FMNL1, FMNL2, FMNL3, FMO4, FMO5, FMO9P, FMR1, FMR1-AS1, FN1, FN3K, FN3KRP, FNBP1, FNBP1L, FNBP4, FNDC1, FNDC1-AS1, FNDC11, FNDC3A, FNDC3B, FNDC4, FNDC5, FNIP1, FNIP2, FNTA, FNTB,
FO704657.1, FOCAD, FOCAD-AS1, FOLH1, FOS, FOSB, FOSL1, FOSL2, FOSL2-AS1, FOXA1, FOXA3, FOXC1, FOXC2, FOXD1, FOXD3, FOXD3-AS1, FOXD4L4, FOXF1, FOXF2, FOXJ1, FOXJ2, FOXJ3, FOXK1, FOXK2, FOXL1,
FOXM1, FOXN2, FOXN3, FOXN3-AS1, FOXN4, FOXO1, FOXO1B, FOXO3, FOXO4, FOXP1, FOXP4, FOXP4-AS1, FOXRED1, FOXRED2, FOXS1, FP565171.1, FPGS, FPGT, FPGT-TNNI3K, FPR1, FRA10AC1, FRAS1, FRAT1, FRAT2, FREM2,
FREM3, FREY1, FRG1, FRG1-DT, FRG1BP, FRG1CP, FRG1HP, FRG1JP, FRMD3, FRMD3-AS1, FRMD4A, FRMD4B, FRMD5, FRMD6, FRMD6-AS1, FRMD8, FRMPD1, FRMPD4, FRRS1, FRS2, FRS3, FRY, FRYL, FSAF1, FSBP,
FSCN1, FSCN2, FSD1, FSD1L, FSIP1, FSIP2, FST, FSTL1, FSTL3, FSTL4, FSTL5, FTCD, FTCDNL1, FTH1, FTL, FTO, FTSJ1, FTSJ3, FTX, FUBP1, FUBP3, FUCA1, FUCA2, FUNDC1, FUNDC2,
FUOM, FURIN, FUS, FUT6, FUT8, FUZ, FXN, FXR1, FXR2, FXYD2, FXYD5, FXYD6, FXYD6-AS1, FXYD6-FXYD2, FXYD7, FYCO1, FYN, FYRD1, FYTTD1, FZD1, FZD10, FZD10-AS1, FZD2, FZD3, FZD4,
FZD4-DT, FZD5, FZD7, FZD8, FZD9, FZR1, G0S2, G2E3, G3BP1, G3BP2, G6PC3, G6PD, GAA, GAB1, GAB2, GAB3, GABARAP, GABARAPL1, GABARAPL2, GABBR1, GABBR2, GABPA, GABPB1, GABPB2, GABRA5,
GABRB3, GABRE, GABRR1, GAD1, GAD2, GADD45A, GADD45B, GADD45G, GADD45GIP1, GAK, GAL3ST1, GAL3ST4, GALC, GALE, GALK1, GALK2, GALM, GALNS, GALNT1, GALNT10, GALNT11, GALNT12, GALNT13, GALNT14, GALNT16,
GALNT17, GALNT18, GALNT2, GALNT3, GALNT4, GALNT7-DT, GALNT9, GALNTL6, GALT, GAMT, GAN, GANAB, GANC, GAPDH, GAPVD1, GAR1, GAR1-DT, GAREM1, GAREM2, GARIN5A, GARNL3, GARRE1, GARS1, GART, GAS1,
GAS2, GAS2L1, GAS2L3, GAS5, GAS6, GAS6-DT, GAS7, GASK1B, GASK1B-AS1, GATA2, GATA3, GATA3-AS1, GATA4, GATA6, GATA6-AS1, GATAD1, GATAD2A, GATAD2B, GATB, GATC, GATD1, GATD1-DT, GATM, GBA1, GBA1LP,
GBA2, GBE1, GBF1, GBP2, GBP3, GBP5, GBX1, GBX2, GBX2-AS1, GCA, GCAT, GCATP1, GCAWKR, GCC1, GCC2, GCC2-AS1, GCDH, GCFC2, GCGR, GCH1, GCHFR, GCLC, GCLM, GCN1, GCNT1,
GCNT2, GCOM1, GCSH, GDAP1, GDAP2, GDE1, GDF1, GDF11, GDF15, GDF5, GDF6, GDF9, GDI1, GDI2, GDNF, GDPD1, GDPD3, GDPD5, GDPGP1, GEM, GEMIN2, GEMIN4, GEMIN5, GEMIN6, GEMIN7,
GEMIN8, GEN1, GET1, GET3, GET4, GFER, GFI1, GFI1B, GFM1, GFM2, GFOD1, GFOD2, GFOD3P, GFPT1, GFPT2, GFRA2, GFUS, GFY, GGA1, GGA2, GGA3, GGACT, GGCT, GGCTP1, GGCX,
GGH, GGN, GGNBP2, GGPS1, GGT7, GGTA1, GH1, GHR, GHRL, GHRLOS, GID4, GID8, GIGYF1, GIGYF2, GIHCG, GIN1, GINM1, GINS1, GINS2, GINS3, GINS4, GIPC1, GIPC2, GIPR, GIRGL,
GIT1, GIT2, GJA3, GJB2, GJC1, GJD2, GJD2-DT, GJD3, GK, GK5, GKAP1, GLA, GLB1, GLB1L, GLB1L3, GLCCI1, GLCE, GLDC, GLE1, GLG1, GLI1, GLI2, GLI3, GLI4, GLIDR,
GLIPR1, GLIPR1L1, GLIPR1L2, GLIPR2, GLIS1, GLIS2, GLIS2-AS1, GLIS3-AS1, GLMN, GLMP, GLO1, GLOD4, GLOD5, GLRA1, GLRA2, GLRB, GLRX, GLRX2, GLRX3, GLRX5, GLS, GLT1D1, GLT8D1, GLT8D2, GLTC1,
GLTP, GLUD1, GLUD1P2, GLUD1P3, GLUD2, GLUL, GLYCTK, GLYR1, GM2A, GMCL1, GMDS, GMDS-DT, GMEB1, GMEB2, GMFB, GMFG, GMIP, GMNC, GMNN, GMPPA, GMPPB, GMPR, GMPR2, GMPS, GNA11,
GNA12, GNA13, GNAI1, GNAI2, GNAI3, GNAL, GNAQ, GNAS, GNAS-AS1, GNAT2, GNB1, GNB1-DT, GNB1L, GNB2, GNB3, GNB4, GNB5, GNE, GNG10, GNG11, GNG12, GNG12-AS1, GNG13, GNG4, GNG5,
GNG7, GNGT1, GNL1, GNL2, GNL3, GNL3L, GNLY, GNMT, GNPAT, GNPDA1, GNPDA2, GNPNAT1, GNPTAB, GNPTG, GNRH2, GNRHR2, GNS, GOLGA1, GOLGA2, GOLGA3, GOLGA4, GOLGA4-AS1, GOLGA5, GOLGA6A, GOLGA7,
GOLGA7B, GOLGA7B-DT, GOLGA8A, GOLGA8B, GOLGB1, GOLIM4, GOLM1, GOLM2, GOLPH3, GOLPH3L, GOLT1B, GON4L, GON7, GOPC, GORAB, GORAB-AS1, GORASP1, GORASP2, GOSR1, GOSR2, GOT1, GOT1-DT, GOT2, GPAA1, GPALPP1,
GPAM, GPANK1, GPAT3, GPAT4, GPATCH11, GPATCH2, GPATCH2L, GPATCH3, GPATCH4, GPATCH8, GPBAR1, GPBP1, GPBP1L1, GPC1, GPC1-AS1, GPC2, GPC3, GPC4, GPCPD1, GPD1, GPD1L, GPD2, GPER1, GPHN, GPHRA,
GPHRB, GPI, GPKOW, GPLD1, GPM6A, GPM6B, GPN1, GPN2, GPN3, GPNMB, GPR107, GPR108, GPR12, GPR137, GPR137B, GPR137C, GPR139, GPR143, GPR146, GPR153, GPR155, GPR156, GPR157, GPR158, GPR160,
GPR161, GPR162, GPR176, GPR176-DT, GPR179, GPR180, GPR19, GPR199P, GPR26, GPR27, GPR3, GPR37, GPR39, GPR4, GPR50, GPR6, GPR63, GPR68, GPR83, GPR85, GPR87, GPR89P, GPRASP1, GPRASP2, GPRASP3,
GPRC5A, GPRC5B, GPRC5C, GPRC5D-AS1, GPRIN1, GPRIN2, GPS1, GPS2, GPSM1, GPSM2, GPSM3, GPT, GPT2, GPX1, GPX3, GPX4, GPX8, GRAMD1A, GRAMD1B, GRAMD1C, GRAMD2A, GRAMD2B, GRAMD4, GRB10, GRB14,
GRB2, GRB7, GREB1, GREB1L, GREB1L-DT, GREM1, GREM2, GRHL1, GRHL2, GRHL2-DT, GRHL3, GRHPR, GRIA2, GRID1, GRID1-AS2, GRID2, GRID2IP, GRIFIN, GRIK3, GRIK4, GRIN1, GRIN2A, GRIN2B, GRIN2C, GRIN3A,
GRIN3B, GRINA, GRIP1, GRIP2, GRIPAP1, GRK2, GRK3, GRK3-AS1, GRK4, GRK5, GRK6, GRM1, GRM2, GRM8, GRN, GRPEL1, GRPEL2, GRSF1, GRTP1, GRWD1, GS1-24F4.2, GSAP, GSDMB, GSDMD, GSDME,
GSE1, GSEC, GSG1, GSG1L, GSK3A, GSK3B, GSK3B-DT, GSKIP, GSN, GSN-AS1, GSPT1, GSPT2, GSR, GSS, GSTA4, GSTCD, GSTK1, GSTM3, GSTM4, GSTO1, GSTO2, GSTP1, GSTZ1, GSX1, GSX2,
GTF2A1, GTF2A1-AS1, GTF2A2, GTF2B, GTF2E1, GTF2E2, GTF2F1, GTF2F2, GTF2H1, GTF2H2C, GTF2H3, GTF2H4, GTF2H5, GTF2I, GTF2I-AS1, GTF2IP1, GTF2IP12, GTF2IP4, GTF2IRD1, GTF2IRD1P1, GTF2IRD2, GTF2IRD2B, GTF3A, GTF3C1, GTF3C2,
GTF3C2-AS2, GTF3C3, GTF3C4, GTF3C5, GTF3C6, GTPBP1, GTPBP2, GTPBP3, GTPBP4, GTPBP6, GTPBP8, GTSE1, GTSE1-DT, GTSF1, GUCA1B, GUCA2A, GUCA2B, GUCD1, GUCY1A1, GUCY1A2, GUCY1B1, GUF1, GUK1, GULP1, GUSB,
GUSBP1, GUSBP11, GUSBP2, GUSBP5, GVQW3, GXYLT1, GXYLT2, GYG1, GYPC, GYS1, GZF1, GZMM, H1-0, H1-10, H1-2, H1-3, H1-4, H1-5, H1-6, H1-9P, H2AC10P, H2AC11, H2AC12, H2AC13, H2AC14,
H2AC15, H2AC16, H2AC17, H2AC20, H2AC21, H2AC25, H2AC4, H2AC6, H2AC7, H2AC8, H2AC9P, H2AJ, H2AX, H2AZ1, H2AZ2, H2AZ2-DT, H2BC10, H2BC11, H2BC12, H2BC13, H2BC14, H2BC15, H2BC16P, H2BC17, H2BC18,
H2BC20P, H2BC21, H2BC26, H2BC27P, H2BC3, H2BC4, H2BC5, H2BC6, H2BC7, H2BC8, H2BC9, H3-3A, H3-3B, H3C1, H3C10, H3C11, H3C12, H3C13, H3C4, H3C6, H3C7, H3C8, H3C9P, H3P3, H3P41,
H3P9, H4C1, H4C11, H4C12, H4C16, H4C2, H4C3, H4C4, H4C5, H4C6, H4C8, H6PD, HAAO, HABP2, HABP4, HACD1, HACD2, HACD3, HACE1, HACL1, HACL2, HADH, HADHA, HADHB, HAGH,
HAGHL, HAGLR, HAMP, HAND2, HAND2-AS1, HAP1, HAPLN1, HAPSTR1, HAPSTR2, HARBI1, HARS1, HARS2, HAS2-AS1, HAS3, HASPIN, HAT1, HAUS1, HAUS2, HAUS3, HAUS4, HAUS5, HAUS5-DT, HAUS6, HAUS7, HAUS8,
HAVCR2, HAX1, HBEGF, HBP1, HBQ1, HBS1L, HCCS, HCCS-DT, HCFC1, HCFC1R1, HCFC2, HCG15, HCG18, HCG20, HCG22, HCG25, HCG27, HCG9, HCLS1, HCN1, HCN2, HCN3, HCP5, HCRTR1, HCST,
HDAC1, HDAC10, HDAC11, HDAC11-AS1, HDAC2, HDAC3, HDAC4, HDAC4-AS1, HDAC5, HDAC6, HDAC7, HDAC8, HDAC9, HDDC2, HDDC3, HDGF, HDGFL2, HDGFL3, HDHD2, HDHD3, HDHD5, HDHD5-AS1, HDIP1, HDLBP, HDX,
HEATR1, HEATR3, HEATR5A, HEATR5A-DT, HEATR5B, HEATR6, HEBP1, HEBP2, HECA, HECTD1, HECTD2, HECTD3, HECTD4, HECW1, HECW2, HECW2-AS1, HEG1, HEIH, HELB, HELLS, HELQ, HELZ, HELZ2, HEMK1, HEMK2,
HENMT1, HEPHL1, HERC1, HERC2P2, HERC2P3, HERC2P9, HERC3, HERC4, HERC5, HERC6, HERPUD1, HERPUD2, HERPUD2-AS1, HES1, HES2, HES4, HES6, HES7, HEXA, HEXA-AS1, HEXB, HEXD, HEXIM1, HEXIM2, HEXIM2-AS2,
HEY1, HEY2, HEY2-AS1, HFE, HFM1, HGF, HGFAC, HGH1, HGS, HGSNAT, HHAT, HHATL, HHEX, HHIP, HHIP-AS1, HIBADH, HIBCH, HIC1, HIC2, HID1, HIF1A, HIF1A-AS3, HIF1AN, HIGD1A, HIGD1B,
HIGD2A, HIGD2B, HIKESHI, HILPDA, HILPDA-AS1, HINFP, HINT1, HINT2, HINT3, HIP1, HIP1R, HIPK1, HIPK1-AS1, HIPK2, HIPK3, HIRA, HIRIP3, HIST1H3B, HIST1H3C, HIST2H2AA3, HIST2H2AA4, HIVEP1, HIVEP2, HIVEP3, HJURP,
HJV, HK1, HK2, HK2-DT, HK3, HLA-A, HLA-B, HLA-C, HLA-DMA, HLA-DRB6, HLA-E, HLA-F, HLA-F-AS1, HLA-L, HLCS, HLCS-AS1, HLF, HLTF, HLTF-AS1, HLX, HLX-AS1, HM13, HM13-AS1, HM13-IT1, HMBOX1,
HMBS, HMCES, HMCN1, HMG20A, HMG20B, HMGA1, HMGA2, HMGA2-AS1, HMGB1, HMGB1P5, HMGB1P50, HMGB1P7, HMGB2, HMGB3, HMGB3P22, HMGCL, HMGCR, HMGCS1, HMGN1, HMGN2, HMGN3, HMGN3-AS1, HMGN4, HMGN5, HMGXB3,
HMGXB4, HMMR, HMOX1, HMOX2, HMSD, HMX1, HMX3, HNF4A, HNF4G, HNMT, HNRNPA0, HNRNPA1, HNRNPA1P49, HNRNPA2B1, HNRNPA3, HNRNPA3P9, HNRNPAB, HNRNPC, HNRNPD, HNRNPDL, HNRNPF, HNRNPH1, HNRNPH2, HNRNPH3, HNRNPK,
HNRNPL, HNRNPLL, HNRNPM, HNRNPR, HNRNPU, HNRNPUL1, HNRNPUL2, HNRNPUL2-BSCL2, HOMER1, HOMER2, HOMER3, HOMEZ, HOOK1, HOOK2, HOOK3, HOPX, HOTAIR, HOTAIRM1, HOXA1, HOXA11-AS, HOXA13, HOXA3, HOXA4, HOXA5, HOXA6,
HOXA7, HOXA9, HOXB-AS1, HOXB2, HOXB3, HOXB5, HOXB6, HOXC-AS1, HOXC-AS2, HOXC10, HOXC13, HOXC13-AS, HOXC4, HOXC5, HOXC6, HOXC8, HOXC9, HOXD1, HOXD11, HOXD8, HOXD9, HP1BP3, HPCAL1, HPCAL4, HPF1,
HPGD, HPN, HPR, HPRT1, HPS1, HPS3, HPS4, HPS5, HPS6, HPSE, HR, HRAS, HRCT1, HRH1, HRH2, HRH3, HRK, HROB, HS1BP3, HS1BP3-IT1, HS2ST1, HS3ST1, HS3ST2, HS3ST3A1, HS3ST3B1,
HS3ST4, HS3ST5, HS6ST1, HS6ST2, HS6ST3, hsa-mir-423, HSBP1, HSBP1L1, HSCB, HSD11B1-AS1, HSD11B1L, HSD11B2, HSD17B1-AS1, HSD17B10, HSD17B11, HSD17B12, HSD17B14, HSD17B1P1, HSD17B4, HSD17B6, HSD17B7, HSD17B7P2, HSD17B8, HSD3B7, HSDL1,
HSDL2, HSF1, HSF2, HSF2BP, HSH2D, HSP90AA1, HSP90AB1, HSP90B1, HSPA12A, HSPA13, HSPA14, HSPA1A, HSPA1B, HSPA1L, HSPA2, HSPA2-AS1, HSPA4, HSPA4L, HSPA5, HSPA5-DT, HSPA6, HSPA8, HSPA9, HSPB1, HSPB2,
HSPB2-C11orf52, HSPB3, HSPB6, HSPB8, HSPB9, HSPBAP1, HSPBP1, HSPD1, HSPE1, HSPE1-MOB4, HSPG2, HSPH1, HTATIP2, HTATSF1, HTD2, HTR1A, HTR1D, HTR2B, HTR5A, HTR6, HTR7, HTR7P1, HTRA1, HTRA2, HTRA3,
HTT, HTT-AS, HUNK, HUS1, HUWE1, HYAL1, HYAL2, HYAL3, HYCC1, HYCC2, HYDIN, HYI, HYI-AS1, HYKK, HYLS1, HYMAI, HYOU1, HYOU1-AS1, HYPK, IAH1, IARS1, IARS2, IBA57, IBA57-DT, IBTK,
ICA1, ICA1L, ICAM1, ICAM3, ICAM4, ICAM4-AS1, ICAM5, ICE1, ICE2, ICMT, ICMT-DT, ID1, ID2, ID2-AS1, ID3, ID4, IDE, IDH1, IDH1-AS1, IDH2, IDH3A, IDH3B, IDH3G, IDI1, IDI2-AS1,
IDNK, IDS, IDUA, IER2, IER3, IER3IP1, IER5, IER5L, IFFO1, IFFO2, IFI27, IFI27L1, IFI30, IFI35, IFI6, IFIH1, IFIT1, IFIT2, IFIT3, IFIT5, IFITM10, IFITM2, IFITM3, IFNAR1, IFNAR2,
IFNGR1, IFNGR2, IFNLR1, IFRD1, IFRD2, IFT122, IFT140, IFT172, IFT20, IFT22, IFT25, IFT27, IFT38, IFT43, IFT46, IFT52, IFT54, IFT56, IFT57, IFT70A, IFT70B, IFT74, IFT74-AS1, IFT80, IFT81,
IFT88, IFTAP, IGBP1, IGDCC3, IGDCC4, IGF1R, IGF2, IGF2BP1, IGF2BP2, IGF2BP3, IGF2R, IGFBP2, IGFBP3, IGFBP4, IGFBP5, IGFBP6, IGFBP7, IGFBPL1, IGFL2-AS1, IGFL4, IGFLR1, IGFN1, IGHMBP2, IGHV1-24, IGHV3-15,
IGLV1-36, IGLV1-51, IGLV3-21, IGLV3-32, IGLV6-57, IGLVV-66, IGSF1, IGSF10, IGSF11, IGSF3, IGSF8, IGSF9, IGSF9B, IK, IKBIP, IKBKB, IKBKB-DT, IKBKE, IKBKG, IKZF1, IKZF2, IKZF4, IKZF5, IL10RA, IL10RB,
IL11, IL11RA, IL12A, IL12A-AS1, IL12B, IL12RB1, IL13RA1, IL15, IL15RA, IL17D, IL17RA, IL17RB, IL17RC, IL17RD, IL17REL, IL18BP, IL18R1, IL1A, IL1R1, IL1RAP, IL1RAPL2, IL20, IL20RA, IL21R, IL23A,
IL27RA, IL32, IL34, IL4I1, IL4R, IL5, IL5RA, IL6, IL6-AS1, IL6R, IL6ST, IL6ST-DT, IL7, ILDR2, ILF2, ILF3, ILF3-DT, ILK, ILKAP, ILRUN, ILRUN-AS1, IMMP1L, IMMP2L, IMMT, IMP3,
IMP4, IMPA1, IMPA2, IMPACT, IMPDH1, IMPDH2, INAFM1, INAFM2, INAVA, INCA1, INCENP, INF2, ING1, ING2, ING2-DT, ING3, ING4, ING5, INGX, INHA, INHBA, INHBB, INHBE, INIP, INKA1,
INKA2, INKA2-AS1, INO80, INO80B, INO80B-WBP1, INO80C, INO80D, INO80E, INPP1, INPP4A, INPP4B, INPP5A, INPP5B, INPP5E, INPP5F, INPP5J, INPP5K, INPPL1, INSIG1, INSIG1-DT, INSIG2, INSM2, INSR, INSYN1, INSYN2A,
INTS1, INTS10, INTS11, INTS12, INTS13, INTS14, INTS15, INTS2, INTS3, INTS4, INTS5, INTS6, INTS6-AS1, INTS6L, INTS6L-AS1, INTS7, INTS8, INTS9, INTU, INVS, IP6K1, IP6K2, IPMK, IPO11, IPO13,
IPO4, IPO5, IPO7, IPO8, IPO9, IPO9-AS1, IPPK, IQANK1, IQCB1, IQCC, IQCE, IQCH, IQCH-AS1, IQCK, IQCN, IQGAP1, IQGAP2, IQGAP3, IQSEC1, IQSEC2, IQSEC3, IQUB, IRAG1-AS1, IRAK1, IRAK1BP1,
IRAK2, IRAK4, IREB2, IRF1, IRF2, IRF2-DT, IRF2BP1, IRF2BP2, IRF2BPL, IRF3, IRF4, IRF6, IRF7, IRF9, IRGQ, IRS1, IRS2, IRS4, IRX3, IRX5, IRX6, ISCA1, ISCA2, ISCU, ISG15,
ISG20, ISG20L2, ISL1, ISL1-DT, ISL2, ISLR, ISLR2, ISM1, ISM2, ISOC1, ISOC2, IST1, ISY1, ISY1-RAB43, ISYNA1, ITCH, ITFG1, ITFG2, ITFG2-AS1, ITGA11, ITGA2, ITGA2B, ITGA3, ITGA4, ITGA5,
ITGA6, ITGA7, ITGA9, ITGA9-AS1, ITGAE, ITGAL, ITGAV, ITGB1, ITGB1-DT, ITGB1BP1, ITGB1BP2, ITGB2, ITGB3, ITGB3BP, ITGB4, ITGB5, ITGB7, ITGB8, ITIH3, ITIH4, ITIH5, ITK, ITM2B, ITM2C, ITPA,
ITPK1, ITPKA, ITPKB, ITPKC, ITPR1, ITPR1-DT, ITPR2, ITPR3, ITPRID1, ITPRID2, ITPRIP, ITPRIPL1, ITPRIPL2, ITSN1, ITSN2, IVD, IVNS1ABP, IWS1, IZUMO1R, IZUMO4, JADE1, JADE2, JADE3, JAG1, JAG2,
JAGN1, JAK1, JAK2, JAK3, JAKMIP1, JAKMIP1-DT, JAM2, JAM3, JARID2, JARID2-AS1, JCAD, JDP2, JKAMP, JMJD1C, JMJD1C-AS1, JMJD4, JMJD6, JMJD7, JMJD7-PLA2G4B, JMJD8, JMY, JOSD1, JOSD2, JPH1, JPH3,
JPT1, JPT2, JPX, JRK, JRKL, JSRP1, JTB, JTB-DT, JUN, JUNB, JUND, JUP, KALRN, KANK1, KANK2, KANK3, KANK4, KANSL1, KANSL1-AS1, KANSL1L, KANSL2, KANSL3, KANTR, KARS1, KAT14,
KAT2A, KAT2B, KAT5, KAT6A, KAT6B, KAT7, KAT8, KATNA1, KATNAL1, KATNAL2, KATNB1, KATNBL1, KATNIP, KAZALD1, KAZALD1-DT, KAZN, KBTBD11, KBTBD11-AS1, KBTBD11-OT1, KBTBD2, KBTBD3, KBTBD4, KBTBD6, KBTBD6-DT, KBTBD7,
KBTBD8, KC6, KCMF1, KCNA1, KCNA2, KCNA3, KCNA6-AS1, KCNAB2, KCNB1, KCNB2, KCNC1, KCNC2, KCNC3, KCNC4, KCNC4-DT, KCND1, KCND2, KCND3, KCNG1, KCNG3, KCNH1, KCNH2, KCNH3, KCNH6, KCNH7,
KCNH7-AS1, KCNIP1-AS1, KCNIP2, KCNIP2-AS1, KCNIP3, KCNIP4, KCNJ11, KCNJ2, KCNJ2-AS1, KCNJ4, KCNJ5, KCNJ6, KCNK1, KCNK10, KCNK12, KCNK13, KCNK2, KCNK3, KCNK4, KCNK4-CATSPERZ, KCNK5, KCNK6, KCNK7, KCNMA1, KCNMB4,
KCNN1, KCNN2, KCNN4, KCNQ1, KCNQ1OT1, KCNQ2, KCNQ4, KCNQ5, KCNS2, KCNS3, KCNT1, KCNT2, KCP, KCTD1, KCTD10, KCTD11, KCTD12, KCTD13, KCTD14, KCTD15, KCTD16, KCTD17, KCTD18, KCTD19, KCTD2,
KCTD20, KCTD21, KCTD21-AS1, KCTD3, KCTD5, KCTD6, KCTD7, KCTD9, KDELR1, KDELR2, KDELR3, KDM1A, KDM1B, KDM2A, KDM2B, KDM3A, KDM3B, KDM4A, KDM4B, KDM4C, KDM4D, KDM5A, KDM5B, KDM5C, KDM6A,
KDM6B, KDM7A, KDM7A-DT, KDM8, KDR, KDSR, KDSR-DT, KEAP1, KF459542.1, KGD4, KHDC1, KHDC1-AS1, KHDC4, KHDRBS1, KHDRBS2, KHDRBS3, KHK, KHNYN, KHSRP, KIAA0040, KIAA0232, KIAA0319, KIAA0319L, KIAA0513, KIAA0586,
KIAA0753, KIAA0825, KIAA0930, KIAA1143, KIAA1191, KIAA1217, KIAA1328, KIAA1549, KIAA1586, KIAA1614, KIAA1671, KIAA1671-AS1, KIAA1958, KIAA2012, KIAA2013, KICS2, KIDINS220, KIF11, KIF12, KIF13A, KIF13B, KIF14, KIF15, KIF16B, KIF17,
KIF18A, KIF18B, KIF1A, KIF1B, KIF1C, KIF20A, KIF20B, KIF21A, KIF21B, KIF22, KIF23, KIF23-AS1, KIF26A, KIF26B, KIF27, KIF2A, KIF2C, KIF3A, KIF3B, KIF3C, KIF4A, KIF5A, KIF5B, KIF5C, KIF6,
KIF7, KIF9, KIFAP3, KIFBP, KIFC1, KIFC2, KIFC3, KIN, KIRREL1, KIRREL2, KIRREL3, KISS1R, KIT, KITLG, KIZ, KL, KLC1, KLC2, KLC3, KLC4, KLF10, KLF11, KLF13, KLF14, KLF15,
KLF16, KLF2, KLF2-DT, KLF3, KLF4, KLF5, KLF6, KLF7, KLF8, KLHDC1, KLHDC10, KLHDC2, KLHDC3, KLHDC4, KLHDC8A, KLHDC8B, KLHDC9, KLHL11, KLHL12, KLHL13, KLHL14, KLHL17, KLHL18, KLHL2, KLHL20,
KLHL21, KLHL22, KLHL24, KLHL25, KLHL26, KLHL27, KLHL28, KLHL29, KLHL3, KLHL32, KLHL33, KLHL35, KLHL36, KLHL42, KLHL5, KLHL7, KLHL8, KLHL9, KLK1, KLK10, KLK6, KLLN, KLRD1, KLRG1, KLRG2,
KMO, KMT2A, KMT2B, KMT2C, KMT2D, KMT2E, KMT5A, KMT5B, KMT5C, KNDC1, KNL1, KNOP1, KNSTRN, KNTC1, KPNA1, KPNA2, KPNA3, KPNA4, KPNA5, KPNA6, KPNB1, KPNB1-DT, KPTN, KRABD2, KRABD3,
KRABD4, KRABD5, KRAS, KRCC1, KREMEN1, KREMEN2, KRI1, KRIT1, KRR1, KRT10, KRT10-AS1, KRT12, KRT15, KRT16, KRT18, KRT18P5, KRT18P55, KRT20, KRT222, KRT223P, KRT224P, KRT23, KRT24, KRT6A, KRT7,
KRT7-AS, KRT8, KRT80, KRT86, KRT8P12, KRTAP3-1, KRTAP4-2, KRTAP4-3, KRTAP5-5, KRTAP5-AS1, KRTAP9-1, KRTCAP2, KRTCAP3, KRTDAP, KSR1, KSR2, KTI12, KTN1, KTN1-AS1, KXD1, KYAT1, KYAT3, L2HGDH, L3HYPDH, L3MBTL1,
L3MBTL2, L3MBTL3, L3MBTL4, LACC1, LACTB, LACTB2, LACTB2-AS1, LAD1, LAG3, LAMA1, LAMA2, LAMA3, LAMA4, LAMA5, LAMB1, LAMB2, LAMB3, LAMC1, LAMC3, LAMP1, LAMP2, LAMP3, LAMTOR1, LAMTOR2, LAMTOR3,
LAMTOR4, LAMTOR5, LAMTOR5-AS1, LANCL1, LANCL2, LANCL3, LAP3, LAPTM4A, LAPTM4B, LARGE1, LARGE1-AS1, LARP1, LARP1B, LARP4, LARP4B, LARP4B-DT, LARP6, LARP7, LARS1, LARS2, LAS1L, LASP1, LAT, LATS1, LATS2,
LBH, LBHD1, LBR, LBX2, LBX2-AS1, LCA5, LCA5L, LCAT, LCDR, LCEP1, LCIIAR, LCK, LCLAT1, LCMT1, LCMT1-AS1, LCMT2, LCNL1, LCOR, LCORL, LCP1, LDAF1, LDAH, LDB1, LDHA, LDHB,
LDHD, LDLR, LDLRAD1, LDLRAD3, LDLRAD4, LDLRAP1, LDOC1, LEAP2, LEF1, LEFTY1, LEMD1, LEMD2, LEMD3, LENEP, LENG1, LENG8, LENG8-AS1, LENG9, LEO1, LEPR, LEPROT, LEPROTL1, LERFS, LETM1, LETM2,
LETMD1, LETR1, LFNG, LGALS1, LGALS3, LGALS4, LGALS8, LGALS8-AS1, LGALS9, LGALSL, LGI2, LGI3, LGI4, LGMN, LGR4, LGR5, LHB, LHFPL2, LHFPL4, LHFPL5, LHFPL6, LHPP, LHX1, LHX1-DT, LHX2,
LHX3, LHX4, LHX6, LIAS, LIAT1, LIF, LIF-AS1, LIF-AS2, LIFR, LIFR-AS1, LIG1, LIG3, LIG4, LILRB3, LIMA1, LIMCH1, LIMD1, LIMD2, LIME1, LIMK1, LIMK2, LIMS1, LIN28B, LIN28B-AS1, LIN37,
LIN52, LIN54, LIN7A, LIN7B, LIN7C, LIN9, LINC-PINT, LINC00052, LINC00112, LINC00113, LINC00160, LINC00173, LINC00208, LINC00216, LINC00239, LINC00240, LINC00327, LINC00334, LINC00339, LINC00365, LINC00426, LINC00466, LINC00467, LINC00471, LINC00472,
LINC00479, LINC00485, LINC00499, LINC00536, LINC00547, LINC00574, LINC00601, LINC00609, LINC00620, LINC00629, LINC00641, LINC00652, LINC00662, LINC00665, LINC00667, LINC00680, LINC00685, LINC00706, LINC00839, LINC00853, LINC00862, LINC00863, LINC00869, LINC00881, LINC00885,
LINC00886, LINC00896, LINC00898, LINC00910, LINC00921, LINC00933, LINC00937, LINC00940, LINC00957, LINC01003, LINC01010, LINC01011, LINC01012, LINC01016, LINC01018, LINC01089, LINC01091, LINC01101, LINC01115, LINC01116, LINC01117, LINC01124, LINC01126, LINC01128, LINC01132,
LINC01134, LINC01140, LINC01144, LINC01145, LINC01152, LINC01159, LINC01206, LINC01210, LINC01229, LINC01235, LINC01260, LINC01270, LINC01273, LINC01275, LINC01278, LINC01285, LINC01291, LINC01293, LINC01315, LINC01322, LINC01336, LINC01347, LINC01348, LINC01353, LINC01356,
LINC01376, LINC01392, LINC01399, LINC01409, LINC01429, LINC01431, LINC01433, LINC01451, LINC01460, LINC01465, LINC01483, LINC01484, LINC01494, LINC01504, LINC01508, LINC01513, LINC01535, LINC01547, LINC01558, LINC01569, LINC01572, LINC01585, LINC01586, LINC01600, LINC01607,
LINC01619, LINC01623, LINC01629, LINC01635, LINC01638, LINC01639, LINC01664, LINC01703, LINC01730, LINC01750, LINC01770, LINC01775, LINC01778, LINC01779, LINC01812, LINC01844, LINC01852, LINC01864, LINC01876, LINC01902, LINC01909, LINC01910, LINC01915, LINC01943, LINC01962,
LINC01970, LINC01978, LINC01990, LINC02015, LINC02018, LINC02024, LINC02028, LINC02029, LINC02043, LINC02122, LINC02126, LINC02130, LINC02150, LINC02166, LINC02168, LINC02175, LINC02192, LINC02193, LINC02202, LINC02210, LINC02210-CRHR1, LINC02226, LINC02236, LINC02245, LINC02247,
LINC02256, LINC02259, LINC02265, LINC02288, LINC02293, LINC02321, LINC02328, LINC02331, LINC02352, LINC02356, LINC02361, LINC02363, LINC02366, LINC02387, LINC02408, LINC02410, LINC02432, LINC02453, LINC02454, LINC02473, LINC02475, LINC02482, LINC02518, LINC02525, LINC02532,
LINC02541, LINC02572, LINC02576, LINC02593, LINC02609, LINC02614, LINC02615, LINC02620, LINC02642, LINC02643, LINC02652, LINC02669, LINC02684, LINC02693, LINC02709, LINC02722, LINC02724, LINC02728, LINC02733, LINC02739, LINC02747, LINC02749, LINC02762, LINC02774, LINC02777,
LINC02798, LINC02809, LINC02833, LINC02845, LINC02846, LINC02848, LINC02851, LINC02863, LINC02875, LINC02889, LINC02899, LINC02901, LINC02936, LINC02944, LINC02950, LINC02965, LINC02980, LINC02981, LINC02983, LINC02985, LINC02987, LINC03002, LINC03009, LINC03011, LINC03013,
LINC03014, LINC03015, LINC03021, LINC03042, LINC03048, LINC03050, LINC03051, LINC03065, LINC03100, LINC03122, LINC03126, LINC03143, LINC03146, LINC03235, LINGO1, LINS1, LIPA, LIPE, LIPG, LIPT1, LIPT2, LIPT2-AS1, LITAF, LITATS1, LIX1L
